Organism: Homo sapiens
Source: miEAA, miRWalk GO mature

microRNAs (22):
hsa-let-7b-5p, hsa-miR-1-3p, hsa-miR-10a-5p, hsa-miR-124-3p, hsa-miR-125b-5p, hsa-miR-155-5p, hsa-miR-15b-5p, hsa-miR-191-5p, hsa-miR-192-5p, hsa-miR-215-5p, hsa-miR-24-3p, hsa-miR-25-3p, hsa-miR-26b-5p, hsa-miR-324-3p, hsa-miR-335-5p, hsa-miR-34a-5p, hsa-miR-375-3p, hsa-miR-376a-5p, hsa-miR-484, hsa-miR-877-3p, hsa-miR-92a-3p, hsa-miR-93-5p

microRNA set: GO0016208 amp binding
